# LINC01065

Organism: Homo sapiens
Source: Enrichr library lncHUB lncRNA Co-Expression
Set type: genes whose expression correlates most with the named gene across public RNA-seq samples
Resource: https://amp.pharm.mssm.edu/lnchub/

Genes (100):
- ADIG (adipogenin)
- AFAP1L2 (actin filament associated protein 1 like 2)
- AFF1 (ALF transcription elongation factor 1)
- AKT2 (AKT serine/threonine kinase 2)
- BMP8A (bone morphogenetic protein 8a)
- C16orf46 (chromosome 16 open reading frame 46)
- C16orf89 (chromosome 16 open reading frame 89)
- C22orf39 (chromosome 22 open reading frame 39)
- CCDC187 (coiled-coil domain containing 187)
- CLIC3 (CLIC family member 3)
- CLN5 (CLN5 lysosomal BMP synthase)
- COL9A3 (collagen type IX alpha 3 chain)
- CPQ (carboxypeptidase Q)
- CRYBG3 (crystallin beta-gamma domain containing 3)
- CTSB (cathepsin B)
- CYRIA (CYFIP related Rac1 interactor A)
- DIO1 (iodothyronine deiodinase 1)
- DIO2 (iodothyronine deiodinase 2)
- DMRT3 (doublesex and mab-3 related transcription factor 3)
- DRC11 (dynein regulatory complex subunit 11)
- DUOX1 (dual oxidase 1)
- DUOX2 (dual oxidase 2)
- DUOXA1 (dual oxidase maturation factor 1)
- EBF4 (EBF transcription factor 4)
- EGR2 (early growth response 2)
- EIF2B2 (eukaryotic translation initiation factor 2B subunit beta)
- ENTREP1 (endosomal transmembrane epsin interactor 1)
- ESAM (endothelial cell adhesion molecule)
- FAM167A (family with sequence similarity 167 member A)
- FBF1 (Fas binding factor 1)
- FOXE1 (forkhead box E1)
- FSCN2 (fascin actin-bundling protein 2, retinal)
- GAL3ST3 (galactose-3-O-sulfotransferase 3)
- GOLGA8S (golgin A8 family member S)
- GPX3 (glutathione peroxidase 3)
- GRIN2C (glutamate ionotropic receptor NMDA type subunit 2C)
- HHEX (hematopoietically expressed homeobox)
- HIRA (histone cell cycle regulator)
- ID4 (inhibitor of DNA binding 4)
- IFTAP (intraflagellar transport associated protein)
- INPP5J (inositol polyphosphate-5-phosphatase J)
- IPCEF1 (interaction protein for cytohesin exchange factors 1)
- IYD (iodotyrosine deiodinase)
- JUN (Jun proto-oncogene, AP-1 transcription factor subunit)
- KCNAB1 (potassium voltage-gated channel subfamily A regulatory beta subunit 1)
- KCNJ16 (potassium inwardly rectifying channel subfamily J member 16)
- KHDRBS2 (KH RNA binding domain containing, signal transduction associated 2)
- LIPG (lipase G, endothelial type)
- LMO3 (LIM domain only 3)
- LPCAT2 (lysophosphatidylcholine acyltransferase 2)
- LRRC2 (leucine rich repeat containing 2)
- MESD (mesoderm development LRP chaperone)
- MRPL40 (mitochondrial ribosomal protein L40)
- MT1F (metallothionein 1F)
- MTCH1 (mitochondrial carrier 1)
- MXRA7 (matrix remodeling associated 7)
- NKX2-1 (NK2 homeobox 1)
- NPNT (nephronectin)
- OR2T12 (olfactory receptor family 2 subfamily T member 12)
- OR2W3 (olfactory receptor family 2 subfamily W member 3)
- OTOS (otospiralin)
- PAX8 (paired box 8)
- PDE8B (phosphodiesterase 8B)
- PEF1 (penta-EF-hand domain containing 1)
- PLEKHH1 (pleckstrin homology, MyTH4 and FERM domain containing H1)
- PLPP3 (phospholipid phosphatase 3)
- PRDM11 (PR/SET domain 11)
- PRTG (protogenin)
- RGS8 (regulator of G protein signaling 8)
- RIOX2 (ribosomal oxygenase 2)
- RSPH6A (radial spoke head 6 homolog A)
- RTN4RL2 (reticulon 4 receptor like 2)
- SCUBE3 (signal peptide, CUB domain and EGF like domain containing 3)
- SDC2 (syndecan 2)
- SEMA3D (semaphorin 3D)
- SLC25A29 (solute carrier family 25 member 29)
- SLC26A4 (solute carrier family 26 member 4)
- SLC26A7 (solute carrier family 26 member 7)
- SLC4A5 (solute carrier family 4 member 5)
- SNTA1 (syntrophin alpha 1)
- SORBS2 (sorbin and SH3 domain containing 2)
- ST6GAL2 (ST6 beta-galactoside alpha-2,6-sialyltransferase 2)
- ST6GALNAC3 (ST6 N-acetylgalactosaminide alpha-2,6-sialyltransferase 3)
- SYTL3 (synaptotagmin like 3)
- TBX22 (T-box transcription factor 22)
- TG (thyroglobulin)
- TMEM50B (transmembrane protein 50B)
- TMT1A (thiol methyltransferase 1A)
- TPMT (thiopurine S-methyltransferase)
- TPO (thyroid peroxidase)
- TRMT9B (tRNA methyltransferase 9B (putative))
- TSGA10IP (testis specific 10 interacting protein)
- TSHR (thyroid stimulating hormone receptor)
- TXNL1 (thioredoxin like 1)
- VEGFC (vascular endothelial growth factor C)
- VSTM4 (V-set and transmembrane domain containing 4)
- WSCD2 (WSC domain sialate O sulfotransferase 2)
- ZBED2 (zinc finger BED-type containing 2)
- ZMAT4 (zinc finger matrin-type 4)
- ZNF804B (zinc finger protein 804B)
